BMPR2 (bone morphogenetic protein receptor type 2)
Homo sapiens, KEA3, mentha library

Content: binding partners from mentha

Interacting proteins (37):
ACVR1, ACVR1B, BMP10, BMP2, BMP4, BMP6, BMP7, BMPR1A, BMPR1B, BMPR2, CAV1, CD83, CDH1, CES3, CRYAB, FHL2, FRS3, FST, GCGR, GDF2, GDF5, GDF6, GDF9, LIMK1, LRRIQ1,
MAPK8, MRAP2, PPP1CC, PRKG1, PYCARD, RNF11, SMAD6, SMAD7, TGFBR1, TRIB3, TSR1, XIAP
